# GOBP_REGULATION_OF_PRO_B_CELL_DIFFERENTIATION

Organism: Homo sapiens
Source: MSigDB 2026.2.Hs, GO biological process

regulation of pro-B cell differentiation

Members (6):
- FLCN (folliculin)
- FNIP1 (folliculin interacting protein 1)
- HES1 (hes family bHLH transcription factor 1)
- HES5 (hes family bHLH transcription factor 5)
- NOTCH1 (notch receptor 1)
- NUDT21 (nudix hydrolase 21)

Exact source: GO:2000973
